Organism: Drosophila melanogaster
Source: Alliance of Genome Resources curated wild-type expression

Genes expressed here (2):
- per (period): (pupal stage, in situ reporter) PMID:9254686; (prepupal stage, in situ reporter) PMID:9254686
- tim (timeless): (prepupal stage, in situ reporter) PMID:10842219; (pupal stage, in situ reporter) PMID:10842219

Further genes annotated to more specific terms (1):
Pdf

Structure: pupal LN period neuron
Laterally located period (FBgn0003068) expressing neuron of the pupal brain.
Identifier: FBbt:00100185
Parent terms: is a CNS neuron; is a pupal pacemaker neuron; part of pupal central nervous system
Child terms with annotated genes: pupal l-LNv Pdf neuron (3); pupal s-LNv neuron (2)
